# GGUUCUC

Organism: Mus musculus
Source: miEAA, miRBase Seed family mature

microRNAs (2):
mmu-miR-7010-3p, mmu-miR-7041-3p
